Organism: Homo sapiens
Source: Harmonizome dataset Roadmap Epigenomics Histone Modification Site Profiles
Set type: histone modification site profile
Association: gene-histone modification site profile associations by modification of histone near gene in cell or tissue
Measurement: histone DNA-binding by ChIP-seq

Genes (924):
KCNG2, IRF5, MATN4, RPS6KA2, GABRB2, SLC35D3, STK32C, HAGHL, NUGGC, MIR3910-2, IQCF1, IL1RAP, ARR3, CKM, C1QL1, NT5E, HPSE, L3MBTL1, SCUBE1, TENT5A, BTC, KY, HTR3C, CACNB4, FRZB,
ARAP2, ESRRG, SLC16A5, MIR4460, CRACR2B, THBS1, HTR1B, MIR137, THSD1, TNNC2, PLA2G7, PRSS1, AQP8, HPGD, TMBIM1, NMI, SLC7A2, LOC200726, AFF1, INPP4B, MAPRE2, RLN3, ADAMTS19, DSCAML1, VWA5B1,
ITGA3, APCS, GNMT, RBP7, TAF4B, FBN1, GLT8D2, NEXN, SPOCK3, CCND1, CALB1, PIGR, BMPR1B, EPHB3, WTIP, DNAH11, VSIG2, MAK, EYA1, ZNF449, KRT18P55, DPP7, SACK1G, CARD10, ANKRD18B,
ATP2C2, MEDAG, LPAR1, PRSS35, DYNLT5, GPRC5C, H2AC16, OTP, DNAH9, ALG13, GSPT2, MIR31HG, NMNAT2, DSC3, CRCT1, FAM201A, SCNN1B, EPN3, CREG2, HTRA1, PDE8B, RASEF, EPCAM, HS3ST4, PIGZ,
SLC34A2, GDPD5, NPFFR2, NLRP9, FEZF1, TSSK3, NPNT, HHIPL1, PGM5P2, PLXND1, PPP1R14C, CFAP221, ACP5, MPZ, CIITA, BEST2, INGX, LOC643802, COL25A1, MYLK, KREMEN1, P2RY1, TGM3, LOX, FZD6,
ZNF503-AS1, KLF9, FAT4, PARP12, ATP8B1, EMB, SH3BP1, RRM2, KCNJ15, OGT, PDK4, SLC6A3, HRH3, ASXL3, HES1, LHCGR, TMC8, PTGS2, CD84, TRAK2, PDLIM1, KCNC3, PDPN, SULT2B1, HEMGN,
CYP2S1, SWAP70, LARGE2, EMILIN1, CACNA2D2, PERP, EFNA3, ADAMTS8, CYP11B2, DPP4, DOCK10, ADAMTSL3, COL5A1, SH3GLB1, NTSR1, SOCS2, IGFBP1, JAKMIP1, ARHGAP29, LRRC38, MIR585, PENK, SELL, ATF7IP2, ZFP42,
HCG26, CALHM6, ESX1, ANK3, ISG15, SLC12A7, SPA17, MAP1B, SLCO3A1, NEBL, ADRB2, ENO3, SDR42E1, KCNK15, EIF4E3, QRFPR, PRICKLE1, ADGRL4, MIR4456, HRK, MUC12, CYSLTR1, TMEM26, RIMS2, MIR409,
EDDM3B, SLC22A16, MAMDC2, CORO2A, LOC646999, LOC100288748, ITGA6, OR10A3, KLHL33, FAM43A, SBSPON, HPCA, HAAO, B3GNT5, CA10, PODN, MUC4, TMEM255A, CACNA1G, RGS4, ELFN2, TMEM235, PLAC9, FGFR3, FSTL3,
CDCA7, AQP3, VGLL1, LIPJ, MKI67, TFEB, CADPS2, IL12RB1, MAP3K1, CYP11A1, EMILIN3, SSH3, MAGEA11, CASZ1, ENOSF1, EREG, TRIM7, SELENOV, SYNJ2, MIR448, PPARG, PLAU, IL17RB, MIR3675, PRRT4,
LAMA3, DACH1, ILDR1, PCDH17, DNASE1L2, RBPMS, NETO1, TENT5D, ZNF580, CMTM8, CMYA5, TGFA, CFTR, FGF20, NWD2, PRSS12, DOC2B, CFAP46, ARFGEF3, COL22A1, HS3ST3A1, SYNPR, ARID3C, ADAMTS16, CHRDL2,
SIX2, FLNC, FGFR4, CHCT1, FGF14, CLIC6, RNF222, KCNN2, MIR4323, LVRN, SLC22A31, MIR1244-3, CCDC69, TAGLN2, LPAR4, APCDD1, PPIC, LOC100126784, CALML6, SLC15A1, GPC5, DCD, MATN2, KCNK17, TNRC18,
NTRK2, SHISAL2A, MIR541, SLC67A1-AS, HJV, CACNA1E, STARD8, WDR72, PRUNE2, CA3, SYNM, MIP, SLC5A8, OR8B8, BCAR3, NIBAN1, SERPINA6, CD99P1, FIGN, GPR12, PTPRG, STK17B, NEUROG2, FBLN5, PLD1,
SERTAD4, C1QTNF4, POPDC1-AS1, RAB3C, CCDC78, TUBB6, CEP170B, TSPAN15, LOC389033, CHST15, KL, LINC00652, XKR4, LOC494141, SH2B3, VLDLR, F13A1, UCP1, SYTL2, PARP10, SLC5A7, VSTM2L, C1S, ADGRG5, CEBPA,
C1orf210, RDH16, TNS3, TACR1, LAMP3, OXR1, AMPD3, ANGPT1, CYSTM1, SOX13, EPHA6, PAGE3, AJAP1, EGR2, PCDHAC1, VWC2, GALNT13, RNASE12, MDGA1, RMI1, SFRP4, FMO5, IL36B, ZNF876P, EMP2,
TENT5B, SYNGR3, SLC34A3, ERVV-1, MIR4497, KDELR3, RMST, PCOLCE2, STAC2, SNX22, STRIP2, PMAIP1, STMN2, SAXO1, MSX2P1, VSTM2A, DMRTA1, AHR, PDE4DIP, CXCL12, CCDC102A, CCL7, SYK, MIR9-2HG, ARSI,
LMO3, HOXB9, NPL, PMP22, STEAP3, LRRC32, TEC, ESRG, SLC9A2, CAMSAP2, SLC52A3, ZNF711, CT62, CRACDL, FGG, DIO3, GHR, MTNR1B, DNAH10, PRLH, ZRANB2-AS1, CD163L1, CIMAP3, SULF2, SVEP1,
SLC8B1, GRIK2, KCNJ2, KIF26B, CA8, SLAMF1, SLC60A1, FAM162B, ZFP36, GFPT2, PGLYRP1, TCF7L1, SNTB1, CRABP2, GGTA1P, SCIN, PRAMEF11, VIPR2, SLC24A4, MOB3C, CYGB, TEAD4, FXYD5, PCSK9, FCGR3A,
HIC1, THEM5, NPB, CNGA3, FGF10, PSKH2, ADSS1, EGFEM1P, NR0B1, THPO, ATP6V0A4, NCR3LG1, SHCBP1L, CHN1, PRIMA1, SMIM24, ENTREP2, LOC100506746, RHBG, MRGPRF, KCNA4, GPR34, TPM1, ALKAL1, A1BG-AS1,
SORCS1, OR2C1, GABRA4, MGC45800, CSPG4, SYNPO2, CDH4, KLHL35, FHIP1A, C3orf80, NGB, LOC100128076, HPSE2, FKBP9, L3MBTL4, LOC339568, ARMCX1, SYT10, ZNF674, SEC14L4, SPECC1, MYOD1, SLC39A8, TAC1, P4HA3,
MBOAT1, PCDHGB4, COLGALT2, CHST2, CRYGN, ZNF878, DCBLD1, TMEM45B, GLB1L3, TMEM213, COL14A1, LINC00511, APOBEC3A, LOC440040, DOCK5, RASSF6, SLC35F2, GYG1, ST8SIA1, STBD1, GRIN2B, MAP3K8, TUBA1C, EMX1, SERPINB1,
SLC1A1, MIR3150A, EDN1, PRKCA, TJP2, H1-5, KCNK3, TNK1, SLC22A7, TAT, N4BP3, EFNA4, CNN2, BMP7, LINC00336, NKAPL, LINC00612, ADGRB1, GPRC5A, PON3, LINC01559, HOATZ, DAB2, IKZF1, RNF223,
BEGAIN, TGM5, P2RX5, UGT1A9, PARD3B, SLC6A1, SEPTIN4, PADI3, HAPLN3, FAM78B, S1PR1, RAB3B, FNDC5, DAW1, ESYT3, RTN4RL1, PROZ, ZG16B, MTUS1, ZBTB42, ALPK3, MIR1-1, KRT4, CDCP1, FZD1,
CDR2, RSPH6A, SPHKAP, BAIAP3, MXRA8, TNFRSF11A, ETV5, ZNF572, FST, JDP2, PBX3, TPD52L1, CPT1B, SLC35G2, RAB31, TAGLN, PAWR, B4GALNT3, TLL1, AIFM2, GP1BB, FERMT1, CYYR1, PAK6-AS1, CAMK2B,
CA5A, H2AC2P, RTL3, DAAM2, GLIPR1L1, COBLL1, PAPOLB, LAMB1, RNF126P1, EPX, BRINP2, PAQR8, KCNV1, TACR3, AMIGO2, PRR15, KCNJ6, DDAH1, GRK3, SNX31, SSTR5, NANOG, B3GLCT, ANKRD18A, LOC100270804,
KSR2, APBB1IP, PRODH, LRRN4, RHBDF1, CIMIP1, HSPA6, SLC9A5, SLC12A8, RNF150, PIK3AP1, STXBP2, SAMD5, MGC12916, KCNJ12, SPHK1, GNA14, LGALS3, AHNAK, ARPP21, SACK1B, EPS8L1, INE2, VGLL3, ANXA4,
PROCR, MIR3197, CDH3, HAPLN4, CCL16, CCDC170, PHOSPHO1, FOXA2, FZD8, FREM2, TNFRSF11B, CLDN4, ALPL, TNFRSF10B, MIR124-1, MIR378C, PCDHGA2, CHMP4C, RASSF8, TMEM215, HSF4, FREM3, ABHD12B, FLT4, MYRIP,
VSIG10, BATF2, PDE4B, COL21A1, CD38, LOC285484, ADORA2B, GMPR, EPHB4, JMY, DBX1, KIAA0040, CEMIP2, JSRP1, DHRS3, EFNA5, MRC2, PABIR3, TRIM58, PIK3R1, TTPA, TUBA8, BEND6, IQGAP2, BSND,
COBL, PLEKHG7, TCIRG1, PCSK2, IL12RB2, ILDR2, TSGA13, CYTH4, C2CD4A, LIPG, SRD5A2, SPATA3, LYN, GPR148, MMP28, C3orf52, PRKCH, KCNMA1, EOMES, WWC2-AS2, PLOD2, RIPK3, MIR3150B, UNC5D, C9orf50,
SNTG2, AHCY, PCDHA12, PTH2R, PLAGL1, CPQ, MAB21L2, CA13, RILPL2, YAP1, MIR4683, DYSF, HNRNPK, ARMCX2, C12orf56, CTSH, PPARGC1B, GPR27, C5orf52, HAPLN2, MCF2L2, FBLIM1, SYDE2, SLC16A12, TRAF5,
ABCG2, IRF6, CFAP69, CMTM2, PCDHB4, NMS, TESC, CRH, HSD17B14, TTC7A, SMIM43, EPAS1, NHSL3, SAMD4A, MIXL1, PITPNM3, RGS6, MIR1244-2, BIK, TRPM3, OTUD7B, MIR184, ACTL9, CRHBP, DHDH,
MET, MYH2, SFRP5, BANK1, SPINK2, ITPR2, MIR516A2, ATXN8OS, GABBR2, GALNTL6, WHRN, P2RX5-TAX1BP3, GCHFR, PLSCR1, MIR4768, TINAGL1, MIR3910-1, CAV1, CA2, CHST4, KAZN, TTC39A, PRR5-ARHGAP8, CARD11, TANC1,
EPHA1, ANKRD63, HMOX1, ID4, ADRA1A, ARHGEF26-AS1, TET1, MYL2, C2orf15, PTGER1, ADAMTS2, THRB, DMRT1, TMC4, NIN, MYLK4, TTC22, TMEM255B, TMEM105, TMEM45A, CSMD3, AGAP11, RAMP1, MIR510, GRHL2,
HFE, C19orf33, GFRA3, VANGL1, DSC2, AKR7L, LOC646862, CHST7, CDHR2, ADAM12, KHDRBS3, SHISA2, YPEL4, CHRNA4, LRRC2, TGFBR2, LILRA1, ECHDC2, FKBP10, CLEC4G, CDHR1, TESPA1, STXBP6, APOB, ZNF385B,
RIPK4, AGAP1, EHD2, DNAJC6, TEKTL1, B3GNT7, ARL15, RIIAD1, VSX2, JUNB, ADAMTS1, RNF125, PHF8, CLDN11, KLHL21, EYA4, DRC11, CLDN3, MIR4488, RPRML, ALS2CL, SEC31B, PTPN14, MIR4632, PPP1R3B,
SETD7, CHRM2, DPPA4, SLC37A2, HMCN1, SERPINI1, RASAL1, POU3F3, KCNF1, COL9A3, ARHGEF26, NID1, NKD2, DACT2, LPAR3, ANO9, NRROS, ZNF296, CNKSR2, GREM1, UBL4B, DES, CTDSP1, PCDHGA9, GMNC,
LAMA1, KAAG1, SLCO2A1, ARHGAP44, KANK4, FCHSD1, ACSS3, PLPP4, OPRD1, ROR2, MIR548F2, TRPV4, TMEM200B, PALM2AKAP2, PPP1R13B, COX6B2, LKAAEAR1, TRIM47, FAM110C, MIR1247, MB21D2, PLSCR4, TNFRSF21, PLEKHA7

Gene set: H3K27me3_Fetal Brain
